# abnormal visual pursuit

Organism: Mus musculus
Source: Mouse Genome Informatics, Mammalian Phenotype annotations of single-gene genotypes

anomaly in the ability to selectively track a moving object

Genes whose perturbation gives this phenotype (2):
- Opn4 (opsin 4 (melanopsin)): Opn4<tm4(DTA)Saha>/Opn4<tm4(DTA)Saha> PMID:18432195
- Pou4f2 (POU domain, class 4, transcription factor 2): Pou4f2<tm1Nat>/Pou4f2<tm1Nat> PMID:19323995

Identifier: MP:0006156
Parent terms: is a abnormal eye movement
